Organism: Homo sapiens
Source: Harmonizome dataset Reactome Pathways 2024
Set type: pathway
Association: protein-pathway associations from curated pathways
Measurement: association by literature curation

Genes (29):
TNFSF13, FASLG, TNFSF4, TNFRSF14, TNFSF14, TNFRSF6B, TNFRSF11B, EDAR, CD70, TNFRSF25, TNFSF15, TNFRSF1B, TNFSF9, TNFSF18, EDA2R, TNFRSF4, TNFRSF18, TNFSF8, EDA, TNFRSF13B, TNFRSF17, EDARADD, TNFSF13B, TNFRSF9, TNFRSF1A,
TNFSF11, LTA, CD27, TNFRSF8

Gene set: TNFs bind their physiological receptors
Link: https://reactome.org/PathwayBrowser/#/R-HSA-5669034
